# Hoxc4 (homeobox C4)

Organism: Mus musculus
Source: DoRothEA, low-confidence levels D and E
Confidence scale: A (highest, curated) to E (lowest, predicted from motifs or co-expression)

Confidence E, positive mode of regulation (67):
Col16a1 Hoxb2 Cercam Cxcl14 Colec12 Zfp362 Tbx18 Hoxa5 D630003M21Rik Prr5l Numa1 Cd248 Boc Adam33 Tulp3 Ehbp1l1 Hoxc9 Tshz2 Mxra8 Ankrd6 Lamb2 Asb12 Serpina5 Garnl3 Bnc2
Gnl1 Slc17a7 Emx2 Oaz2 Ppp2r5d Slit3 Fgl2 Zc3h12b Dnm1 Hoxb3 Sncg Hoxd8 Hoxc6 Sntb2 Slamf6 Obsl1 Fbxo17 Plcd4 Hoxa10 Phf19 Calhm2 Agbl5 Igfbp6 Ephb6 Adamts10
Carns1 Dclk1 Sox13 Hoxc10 Olfml2b Tro Dtx3 Ahnak2 Runx1t1 Hoxc8 Camk2g Mn1 Cilp Scara5 Plekhg4 Zmym3 Mfap5
